Organism: Homo sapiens
Source: miEAA, GO Annotations indirect mature

microRNAs (312):
hsa-let-7b-5p, hsa-let-7c-5p, hsa-miR-1-3p, hsa-miR-101-3p, hsa-miR-106a-5p, hsa-miR-106b-5p, hsa-miR-1180-5p, hsa-miR-122-5p, hsa-miR-1224-3p, hsa-miR-1226-3p, hsa-miR-1226-5p, hsa-miR-1237-5p, hsa-miR-124-3p, hsa-miR-1266-3p, hsa-miR-1277-5p, hsa-miR-1295b-5p, hsa-miR-1304-3p, hsa-miR-130a-3p, hsa-miR-130b-3p, hsa-miR-1321, hsa-miR-133a-3p, hsa-miR-1343-5p, hsa-miR-142-5p, hsa-miR-144-3p, hsa-miR-146a-3p,
hsa-miR-150-5p, hsa-miR-1538, hsa-miR-16-5p, hsa-miR-17-5p, hsa-miR-182-5p, hsa-miR-185-5p, hsa-miR-186-3p, hsa-miR-190a-3p, hsa-miR-1912-3p, hsa-miR-1914-3p, hsa-miR-1915-3p, hsa-miR-192-5p, hsa-miR-193a-3p, hsa-miR-193b-3p, hsa-miR-200b-3p, hsa-miR-200c-3p, hsa-miR-202-3p, hsa-miR-205-3p, hsa-miR-20a-5p, hsa-miR-20b-5p, hsa-miR-2115-5p, hsa-miR-212-5p, hsa-miR-215-5p, hsa-miR-218-5p, hsa-miR-223-5p,
hsa-miR-23a-3p, hsa-miR-23b-3p, hsa-miR-2467-5p, hsa-miR-26a-5p, hsa-miR-26b-5p, hsa-miR-296-3p, hsa-miR-301a-3p, hsa-miR-301a-5p, hsa-miR-301b-3p, hsa-miR-301b-5p, hsa-miR-302a-3p, hsa-miR-302b-3p, hsa-miR-302c-3p, hsa-miR-302d-3p, hsa-miR-302e, hsa-miR-30a-5p, hsa-miR-30b-3p, hsa-miR-3119, hsa-miR-3121-3p, hsa-miR-3123, hsa-miR-3126-5p, hsa-miR-3135b, hsa-miR-3138, hsa-miR-3144-5p, hsa-miR-3148,
hsa-miR-3151-5p, hsa-miR-3165, hsa-miR-3175, hsa-miR-3183, hsa-miR-3185, hsa-miR-3191-3p, hsa-miR-3191-5p, hsa-miR-320a-3p, hsa-miR-324-3p, hsa-miR-324-5p, hsa-miR-329-3p, hsa-miR-338-3p, hsa-miR-339-5p, hsa-miR-345-3p, hsa-miR-362-3p, hsa-miR-3622a-3p, hsa-miR-3622b-3p, hsa-miR-363-5p, hsa-miR-3652, hsa-miR-3666, hsa-miR-367-5p, hsa-miR-3679-3p, hsa-miR-3689a-5p, hsa-miR-3689b-5p, hsa-miR-3689d,
hsa-miR-3689e, hsa-miR-3689f, hsa-miR-3691-5p, hsa-miR-372-3p, hsa-miR-373-3p, hsa-miR-374a-5p, hsa-miR-378a-5p, hsa-miR-3919, hsa-miR-3921, hsa-miR-3941, hsa-miR-410-3p, hsa-miR-4253, hsa-miR-4268, hsa-miR-4295, hsa-miR-4297, hsa-miR-4300, hsa-miR-4423-5p, hsa-miR-4424, hsa-miR-4430, hsa-miR-4433b-3p, hsa-miR-4435, hsa-miR-4436b-3p, hsa-miR-4446-5p, hsa-miR-4447, hsa-miR-4448,
hsa-miR-4472, hsa-miR-4488, hsa-miR-4489, hsa-miR-4495, hsa-miR-4510, hsa-miR-4520-3p, hsa-miR-4524a-3p, hsa-miR-4528, hsa-miR-4530, hsa-miR-4534, hsa-miR-4536-5p, hsa-miR-454-3p, hsa-miR-4632-5p, hsa-miR-4633-3p, hsa-miR-4652-5p, hsa-miR-4653-5p, hsa-miR-466, hsa-miR-4672, hsa-miR-4678, hsa-miR-4697-5p, hsa-miR-4716-3p, hsa-miR-4723-3p, hsa-miR-4725-5p, hsa-miR-4731-5p, hsa-miR-4733-3p,
hsa-miR-4739, hsa-miR-4745-3p, hsa-miR-4750-3p, hsa-miR-4756-5p, hsa-miR-4757-5p, hsa-miR-4761-3p, hsa-miR-4763-5p, hsa-miR-4766-5p, hsa-miR-4768-5p, hsa-miR-4779, hsa-miR-4795-5p, hsa-miR-483-3p, hsa-miR-5011-5p, hsa-miR-504-3p, hsa-miR-5089-5p, hsa-miR-511-3p, hsa-miR-512-3p, hsa-miR-5194, hsa-miR-519d-3p, hsa-miR-520a-3p, hsa-miR-520b-3p, hsa-miR-520c-3p, hsa-miR-520d-3p, hsa-miR-520e-3p, hsa-miR-520g-3p,
hsa-miR-520h, hsa-miR-526b-3p, hsa-miR-548a-5p, hsa-miR-548ab, hsa-miR-548ad-5p, hsa-miR-548ae-5p, hsa-miR-548ak, hsa-miR-548am-5p, hsa-miR-548ap-5p, hsa-miR-548aq-5p, hsa-miR-548ar-5p, hsa-miR-548as-5p, hsa-miR-548au-5p, hsa-miR-548av-5p, hsa-miR-548ay-5p, hsa-miR-548b-5p, hsa-miR-548bb-5p, hsa-miR-548c-5p, hsa-miR-548d-5p, hsa-miR-548h-5p, hsa-miR-548i, hsa-miR-548j-5p, hsa-miR-548k, hsa-miR-548l, hsa-miR-548m,
hsa-miR-548o-5p, hsa-miR-548w, hsa-miR-548y, hsa-miR-5571-5p, hsa-miR-5581-5p, hsa-miR-5589-5p, hsa-miR-559, hsa-miR-5590-3p, hsa-miR-5591-5p, hsa-miR-574-5p, hsa-miR-577, hsa-miR-583, hsa-miR-603, hsa-miR-605-5p, hsa-miR-6127, hsa-miR-6129, hsa-miR-6130, hsa-miR-6133, hsa-miR-6134, hsa-miR-615-3p, hsa-miR-615-5p, hsa-miR-619-5p, hsa-miR-625-5p, hsa-miR-640, hsa-miR-645,
hsa-miR-6500-5p, hsa-miR-6501-5p, hsa-miR-6506-5p, hsa-miR-651-3p, hsa-miR-6511a-3p, hsa-miR-6511b-3p, hsa-miR-6514-3p, hsa-miR-652-3p, hsa-miR-654-3p, hsa-miR-664b-5p, hsa-miR-6726-5p, hsa-miR-6731-5p, hsa-miR-6734-5p, hsa-miR-6735-5p, hsa-miR-6738-5p, hsa-miR-6740-3p, hsa-miR-6742-5p, hsa-miR-6744-3p, hsa-miR-6745, hsa-miR-6746-5p, hsa-miR-6747-3p, hsa-miR-6748-5p, hsa-miR-6756-5p, hsa-miR-6764-5p, hsa-miR-6766-5p,
hsa-miR-6769b-3p, hsa-miR-6770-5p, hsa-miR-6772-3p, hsa-miR-6778-3p, hsa-miR-6783-5p, hsa-miR-6790-3p, hsa-miR-6794-5p, hsa-miR-6795-3p, hsa-miR-6796-5p, hsa-miR-6798-5p, hsa-miR-6800-5p, hsa-miR-6802-5p, hsa-miR-6810-5p, hsa-miR-6813-3p, hsa-miR-6817-3p, hsa-miR-6821-3p, hsa-miR-6822-3p, hsa-miR-6824-5p, hsa-miR-6826-3p, hsa-miR-6830-5p, hsa-miR-6833-3p, hsa-miR-6834-5p, hsa-miR-6846-5p, hsa-miR-6848-5p, hsa-miR-6851-5p,
hsa-miR-6862-5p, hsa-miR-6873-3p, hsa-miR-6875-5p, hsa-miR-6878-3p, hsa-miR-6879-5p, hsa-miR-6887-3p, hsa-miR-6892-3p, hsa-miR-6894-3p, hsa-miR-7-5p, hsa-miR-7106-5p, hsa-miR-7110-3p, hsa-miR-7112-5p, hsa-miR-7113-5p, hsa-miR-7114-3p, hsa-miR-744-3p, hsa-miR-744-5p, hsa-miR-758-3p, hsa-miR-765, hsa-miR-766-3p, hsa-miR-769-5p, hsa-miR-7843-5p, hsa-miR-8054, hsa-miR-8065, hsa-miR-8070, hsa-miR-8071,
hsa-miR-8085, hsa-miR-8485, hsa-miR-920, hsa-miR-92a-2-5p, hsa-miR-92b-3p, hsa-miR-93-3p, hsa-miR-93-5p, hsa-miR-935, hsa-miR-939-5p, hsa-miR-942-5p, hsa-miR-9500, hsa-miR-96-5p

microRNA set: pseudopodium (GO:0031143)
